Orthohantavirus negraense: curated Gene Ontology annotations
Source: UniProt-GOA
Evidence codes: IPI physical interaction

protein binding (molecular function, GO:0005515)
- O12369 (Nucleoprotein): enables, IPI with UniProtKB:P05434 PMID:16317001
